Organism: Homo sapiens
Source: Enrichr library DisGeNET
Set type: genes associated with a disease
Resource: https://www.disgenet.org

Genes (759):
ABCA1 ABCA4 ABCB1 ABCC6 ABCC8 ABCC9 ABCG1 ABCG5 ABCG8 ABO ABRAXAS2 ACAT2 ACE ACE2 ACHE ACKR2 ACTA2 ADAM33 ADAM8 ADAMTS1 ADAMTS13 ADAMTS7 ADD1 ADH1B ADH1C
ADIPOQ ADIPOR1 ADIPOR2 ADORA1 ADORA2A ADORA2B ADORA3 ADRA2A ADRA2B ADRB1 ADRB2 ADRB3 ADTRP AGER AGT AGTR1 AHSG AIRE AKR1A1 AKR1B1 AKT1 AKT2 ALB ALDH2 ALOX15
ALOX5 ALOX5AP AMPD1 ANGPT1 ANGPTL3 ANGPTL4 ANK2 ANKRD1 ANKS1A ANP32B ANXA1 ANXA2 ANXA5 APCS APH1B APLNR APOA1 APOA2 APOA4 APOA5 APOB APOC1 APOC3 APOD APOE
APOM AQP4 AQP5 AR ARC ARHGEF7 ARID5B ARL15 ARMS2 ARSA AS3MT ASCC1 ASGR1 ATF3 ATM ATP2B1 ATP4B ATXN2L BCAR1 BCHE BCL2 BCL2A1 BDNF BGLAP BHMT
BMAL1 BMP2 BMP4 BRAP BUD13 C20orf181 C3 C5AR2 CA2 CACNA1C CAD CAP1 CAPN10 CASP1 CASQ2 CASR CAV1 CAV3 CBS CCHCR1 CCL18 CCL19 CCL2 CCL21 CCL5
CCN1 CCN2 CCNA2 CCR2 CCR5 CCR7 CCR9 CD14 CD28 CD34 CD36 CD40 CD40LG CD44 CD59 CD68 CD86 CD93 CDH13 CDK1 CDKN2A CDKN2B CDKN2B-AS1 CELSR2 CES1
CES1P1 CETP CFDP1 CFH CHDH CHI3L1 CHIT1 CLOCK CMTM5 CNDP1 CNR1 COL3A1 COMT CORT COX8A CP CPB2 CPE CPS1 CREG1 CRH CRP CSF2 CSF3 CST3
CX3CL1 CX3CR1 CXCL12 CXCL16 CXCL5 CXCL8 CXCR6 CYBA CYBB CYP11B2 CYP1A1 CYP2B6 CYP2C18 CYP2C19 CYP2C8 CYP2C9 CYP2D6 CYP2J2 CYP2R1 CYP3A4 CYP3A5 CYP4A11 CYP7A1 CYSLTR1 DAB2IP
DAP DDAH1 DDAH2 DDIT3 DECR1 DEFA1 DEFA3 DNAH8 DYSF EARS2 EBP ECE1 EDIL3 EDN1 EDNRA EDNRB EEF1A2 EEF2 EGR1 EHD3 EHMT1 EIF5A ELANE ELMO1 ENDOG
ENTPD1 EPHX2 EPO ESR1 ESR2 ESYT3 ETS1 EXTL3 F12 F13A1 F2 F2R F2RL3 F3 F5 F7 F8 FABP2 FABP4 FADS1 FADS2 FAS FBN1 FCAMR FCGR2A
FCGR2B FCGR2C FCGR3A FCGR3B FEN1 FGB FGF2 FGF21 FGF23 FGF4 FGFR1 FHL2 FLAD1 FLNA FLT1 FN1 FOLH1 FOS FOXO3 FOXP3 FSD1 FSD1L FSHMD1A FTO FUT3
GABPA GALNT2 GALNT3 GAPDH GATA2 GC GCA GCG GCH1 GCK GCLC GDF10 GDF15 GHRL GHS GJA4 GLP1R GLUL GMCL1 GMCL2 GMFG GNB3 GP1BA GP6 GPD1L
GPER1 GPR162 GPX1 GREM1 GRIK4 GRK2 GRK4 GRK5 GSTK1 GSTM1 GSTM2 GSTT1 GUCY1A1 GZMB HBHR HCAR2 HDAC9 HDL3 HEATR6 HECTD4 HFE HGF HHIPL1 HIF1A HLA-DQB1
HLA-DRB1 HLP HMGB1 HMGCR HMOX1 HNF1A HP HPGDS HPSE HRH2 HSD11B1 HSPA14 HSPA1A HSPA4 HSPA5 HSPA8 HSPB1 HSPB2 HSPB3 HSPB6 HSPD1 HSPG2 HTR2A HYOU1 ICAM1
IFNG IFRD1 IGF1 IGF2 IL10 IL15 IL15RA IL16 IL17A IL18 IL18BP IL1A IL1B IL1RN IL2 IL23R IL33 IL33R IL4 IL5 IL6 IL6R IL7 INS INSIG1
INSIG2 INSR IRAK1 IRF2BP2 IRF6 IRF8 IRS1 IRS2 ISYNA1 ITGA2 ITGA2B ITGAM ITGB3 JAK2 JCAD JPH3 KALRN KCNJ8 KCNQ1OT1 KDR KIDINS220 KIF28P KIF2C KIF6 KISS1
KL KLF14 KLF2 KLF5 KLK1 KLK4 KNG1 LCAT LCN2 LDB2 LDLR LEP LEPR LGALS2 LIPA LIPC LIPG LMAN1 LMNA LMOD1 LONP1 LOX LPA LPAL2 LPL
LRP1 LRP8 LTA LTBP1 LTC4S LUM MADD MAF MAPK3 MARK2 MBL2 MCFD2 MEF2A MGP MIA MIA3 MIF MIR126 MIR141 MIR145 MIR146A MIR146B MIR151A MIR155 MIR17
MIR197 MIR19B1 MIR206 MIR208A MIR20A MIR21 MIR214 MIR223 MIR224 MIR23A MIR31 MIR34A MIR361 MIR4513 MIR486-1 MIR499A MIRLET7I MLXIPL MMP1 MMP12 MMP13 MMP14 MMP2 MMP3 MMP7
MMP8 MMP9 MMRN1 MOK MPO MPZL2 MRAS MRPL28 MRPS6 MRTFA MSX2 MT-CO1 MT-CO2 MTHFD1L MTHFR MTR MTRR MTTP MUSK MYB MYBPC3 MYDGF MYLIP NAMPT NANOS3
NAT2 NCAM1 NDST4 NES NEXN NFE2L2 NFKB1 NFKBIA NLN NLRP3 NMU NOD1 NOS1AP NOS2 NOS3 NOX4 NOX5 NPC1L1 NPFFR2 NPPB NPPC NPY NQO1 NR1H3 NR1H4
NR1I2 NR3C1 NTN1 NTRK2 NXT1 OLR1 OPN4 OPRM1 OR10A4 P2RY1 P2RY12 PADI4 PAPPA PARL PARP1 PARP4 PCLAF PCNA PCSK1 PCSK9 PDCD4 PDGFA PDGFD PEAR1 PECAM1
PER2 PF4V1 PGF PGR-AS1 PHACTR1 PIGR PIK3CA PIK3CB PIK3CD PIK3CG PLA2G10 PLA2G1B PLA2G2A PLA2G2D PLA2G5 PLA2G6 PLA2G7 PLAAT1 PLB1 PLD1 PLG PLGLB1 PLGLB2 PLPP3 PLTP
POLD1 POMC PON1 PON2 PON3 POU2F3 PPARA PPARD PPARG PPBP PPIA PPP1R15A PPP3CA PRDM10 PRF1 PRH2 PRKAA1 PRKAA2 PRKAB1 PRKCE PRKY PROCR PROM1 PSMA6 PSMD9
PSRC1 PTGDS PTGS1 PTGS2 PTPN1 PTX3 PWAR1 QRSL1 RAPSN RARRES2 RBP4 RCAN1 RELB REN RETN RNF146 RNF213 RNLS ROBO3 ROS1 RPA1 RPN1 RUNX1 RUNX3 RYR2
RYR3 S100A12 S100A9 S1PR2 S1PR3 SCARB1 SCD SCG2 SCN5A SELE SELENBP1 SELENOS SELL SELP SELPLG SEMA6A SENP1 SERPINA12 SERPINB2 SERPINB9 SERPINE1 SERPINF1 SERPINH1 SETD2 SFRP4
SH2B3 SHBG SIRT1 SKAP1-AS2 SLC22A3 SLC25A20 SLC26A4 SLC2A6 SLC2A9 SLC33A1 SLC35G1 SLC3A1 SLC52A2 SLC5A1 SLC6A4 SLC7A13 SLCO1B1 SLCO6A1 SLN SMARCA4 SMUG1 SOAT2 SOD1 SOD2 SOD3
SORT1 SP6 SPHK1 SPP1 SREBF1 SREBF2 SSRP1 ST6GALNAC5 ST8SIA4 STAT3 STK11 STN1 SUB1 SUMO4 SVEP1 TBC1D9 TBL1Y TCF21 TCF7L2 TERC TERT TES TFAP2B TFPI TGFB1
TGFBR2 THBD THBS1 THBS4 THPO THRA TIPARP TLR2 TLR4 TMED1 TMEM170A TNC TNF TNFAIP3 TNFRSF11A TNFRSF11B TNFRSF1B TNFSF13 TNFSF4 TNNT1 TOR2A TP53 TP53COR1 TRAF5 TRAF6
TRIB1 TRIB3 TRIM72 TRPC3 TTN TXNIP UBE2Z UCN UCP1 UCP2 UGT1A1 UGT1A6 USF1 USP9Y UTS2 UTS2B UTS2R VDR VEGFA VEGFB VEGFC VKORC1 VWF WDR12 WDTC1
WRN XPR1 XRCC1 YWHAZ ZBTB7C ZC3HC1 ZGLP1 ZMPSTE24 ZPR1

Gene list: Coronary Arteriosclerosis
